Organism: Homo sapiens
Source: miEAA, GO Annotations indirect mature

microRNAs (157):
hsa-miR-124-3p hsa-miR-8053 hsa-miR-3915 hsa-miR-544b hsa-miR-2110 hsa-miR-135b-5p hsa-miR-4643 hsa-miR-6717-5p hsa-miR-203a-3p hsa-miR-5700 hsa-miR-132-3p hsa-miR-4720-3p hsa-miR-450a-2-3p hsa-miR-194-5p hsa-miR-650 hsa-miR-4452 hsa-miR-483-3p hsa-miR-1200 hsa-miR-1178-5p hsa-miR-361-5p hsa-miR-7150 hsa-miR-4736 hsa-miR-8086 hsa-miR-4672 hsa-miR-183-3p
hsa-miR-615-3p hsa-miR-181b-5p hsa-miR-26b-5p hsa-miR-3941 hsa-miR-4289 hsa-miR-142-5p hsa-miR-224-5p hsa-miR-381-3p hsa-miR-3934-5p hsa-miR-548g-3p hsa-miR-5587-5p hsa-miR-181d-5p hsa-miR-655-3p hsa-miR-652-3p hsa-miR-425-3p hsa-miR-34a-5p hsa-miR-671-3p hsa-miR-16-1-3p hsa-miR-219b-3p hsa-miR-3150a-3p hsa-miR-6857-5p hsa-miR-574-3p hsa-miR-3665 hsa-miR-376c-3p hsa-miR-365b-3p
hsa-miR-146a-5p hsa-miR-4763-3p hsa-miR-181c-5p hsa-miR-4324 hsa-miR-1207-5p hsa-miR-142-3p hsa-miR-1226-3p hsa-miR-5689 hsa-miR-103a-3p hsa-miR-4477a hsa-miR-8069 hsa-miR-365a-3p hsa-miR-30c-5p hsa-miR-374c-5p hsa-miR-6124 hsa-miR-7854-3p hsa-miR-4773 hsa-miR-4260 hsa-miR-486-5p hsa-miR-3175 hsa-miR-670-3p hsa-miR-3074-5p hsa-miR-4258 hsa-miR-136-5p hsa-miR-369-3p
hsa-miR-3925-3p hsa-miR-3688-5p hsa-miR-769-3p hsa-miR-466 hsa-miR-5692c hsa-miR-3646 hsa-miR-6810-5p hsa-miR-744-5p hsa-miR-1183 hsa-miR-1238-3p hsa-miR-101-3p hsa-miR-664a-3p hsa-miR-181a-5p hsa-miR-4729 hsa-miR-320a-3p hsa-miR-4735-3p hsa-miR-3622b-5p hsa-miR-651-3p hsa-miR-6504-3p hsa-miR-5692b hsa-miR-586 hsa-miR-452-3p hsa-miR-6792-3p hsa-miR-6833-3p hsa-miR-624-3p
hsa-miR-939-5p hsa-miR-4311 hsa-miR-3662 hsa-miR-135a-5p hsa-miR-4496 hsa-miR-6749-3p hsa-miR-488-3p hsa-miR-4691-5p hsa-miR-4262 hsa-miR-4762-3p hsa-miR-3151-3p hsa-miR-155-5p hsa-miR-885-5p hsa-miR-542-3p hsa-miR-122-5p hsa-miR-18b-5p hsa-miR-570-3p hsa-miR-3928-3p hsa-miR-2115-3p hsa-miR-3686 hsa-miR-4307 hsa-miR-6825-5p hsa-miR-6873-3p hsa-miR-1343-5p hsa-miR-4423-3p
hsa-miR-4789-3p hsa-miR-583 hsa-miR-1229-3p hsa-miR-6763-5p hsa-miR-374a-5p hsa-miR-548as-3p hsa-miR-3615 hsa-miR-101-5p hsa-miR-374b-5p hsa-miR-18a-5p hsa-miR-8060 hsa-miR-5572 hsa-miR-4766-5p hsa-miR-448 hsa-miR-4768-5p hsa-miR-30a-5p hsa-miR-222-3p hsa-miR-219a-2-3p hsa-miR-128-3p hsa-miR-7152-5p hsa-miR-300 hsa-miR-3612 hsa-miR-5195-3p hsa-miR-582-5p hsa-miR-6513-3p
hsa-miR-3192-3p hsa-miR-144-3p hsa-miR-576-5p hsa-miR-1276 hsa-miR-145-5p hsa-miR-374a-3p hsa-miR-3185

microRNA set: ruffle assembly (GO:0097178)
